Organism: Sus scrofa
Source: Gene Ontology annotations
Aspect: biological process
Evidence codes: IBA biological aspect of ancestor; IEA electronic annotation; IMP mutant phenotype; ISS sequence or structural similarity

Genes annotated directly (4):
- WT1 (WT1 transcription factor): involved in, IBA; IEA; ISS
- TGFB2 (transforming growth factor beta 2): involved in, ISS
- GPR3 (G protein-coupled receptor 3): involved in, IMP (occurs in granulosa cell) PMID:22498817
- MYOG (myogenin): involved in, IEA; ISS

Genes annotated directly: involved in, IEA (135):
ABI3BP, ACRBP, ADARB1, ALOX15B, APC, APP, ARID2, ATF5, ATG101, AVPR2, BMP7, BNIPL, CBFA2T3, CDC73, CDH13, CDKN1A, CDKN1B, CDKN2D, CEBPA, CHD5, CIB1, COPS8, CSF1R, CTNNB1, CTNNBIP1,
CYP1B1, DAB2IP, DDAH1, DLC1, DLEC1, DLL1, DLL4, DNAJA3, DUSP1, EEF1E1, EIF2AK1, ENPP7, ERBB4, EREG, ETV3, FEZF1, FEZF2, FGFR2, FKTN, FOXO4, FOXP3, FRZB, FYRD1, GPLD1, GSDME,
GTPBP4, H2AC6, HNF4A, HRG, IFI35, IFIT3, IL10, IL1A, IL29, ING5, INSM1, IRF6, ITGA1, KAT2B, MAP2K1, METTL1, MYOCD, NACC2, NDRG1, NEURL1, NIBAN2, NMI, NOTCH1, NOX4, NPM1,
NTRK1, NUDT6, NUP62, P3H2, P3H3, P4HTM, PDS5B, PHB1, PIM2, PML, PODN, PROX1, PTEN, PTK2B, PTPN14, PTPRJ, PTPRU, RAF1, RAPGEF2, RB1CC1, RERG, RGCC, RNF139, SCIN, SFRP1,
SFRP2, SFRP4, SFRP5, SH2B3, SH3BP4, SKI, SMAD6, SOD2, SPIN4, ST18, STK11, SULT2B1, TBX5, TENT5B, TESC, TFAP2B, TFAP4, THBS1, TIAL1, TMEM127, TNFRSF9, TNS2, TP53INP1, ULK1, VDR,
WNT9A, WWC1, WWC2, WWC3, ZBTB17, ZBTB49, ZBTB7C, ZNF268, ZNF503, ZNF777

Genes annotated directly: involved in, IBA; IEA (8):
- KANK2 (KN motif and ankyrin repeat domains 2)
- CDKN2C (cyclin dependent kinase inhibitor 2C)
- BTG2 (BTG anti-proliferation factor 2)
- NUPR2 (nuclear protein 2, transcriptional regulator)
- TSC1 (TSC complex subunit 1)
- MINAR1 (membrane integral NOTCH2 associated receptor 1)
- CDKN2A (cyclin dependent kinase inhibitor 2A)
- NF2 (NF2, moesin-ezrin-radixin like (MERLIN) tumor suppressor)

Genes annotated directly: involved in, ISS; IEA (6):
TES, F2R, TGFB1, INHBA, TGFB3, SMYD2

Genes annotated directly: involved in, IBA (4):
- CLMN (calmin)
- INCA1 (inhibitor of CDK, cyclin A1 interacting protein 1)
- NUPR1 (nuclear protein 1, transcriptional regulator)
- SAV1 (salvador family WW domain containing protein 1)

Further genes annotated to more specific terms (127):
A0A8W4FF84, ACVR1C, ADIPOQ, AIMP1, AKIRIN1, ALOX5, ANG, APLN, APOD, APOE, APOH, AQP11, ARG1, ARG2, ATM, ATOH8, ATP5IF1, ATRAID, B4GALT7, BMP2, BRCA2, CAV1, CAV2, CCL2, CCN3,
CD274, CDK6, CDKN1C, CNMD, CNN1, CNTF, CNTFR, CTLA4, DLG5, DSC1, DUSP10, E2F1, E2F3, EFEMP2, EMD, ENPP3, EPHB1, EPPK1, FAP, FERMT1, FLT1, FOXJ1, GATA3, GATA6, GDF2,
GDF5, GDPD2, GHRL, GLMN, GPER1, GPNMB, GREM1, HAVCR2, HES1, HMOX1, IFNG, IGFBP3, IHH, IL12A, IL12B, IL26, KDF1, KLF9, KRT4, LAPTM5, LGALS9, MAGED1, MCC, MED1, MMRN2,
MN1, MNDA, MSTN, MYC, NELL1, NFIB, NGFR, NODAL, PAWR, PDCD10, PDCD1LG2, PHF7, PLA2G2A, PLA2G2D, PLA2G2F, PLA2G5, PLXNB1, PRKAR1A, PTGIR, PTN, PTPN11, PTPRM, RBP4, RC3H1, ROBO1,
RUNX3, SCRIB, SIX5, SMAD7, SNAI2, SOX11, SOX9, SPARC, STAT1, SULF1, TFDP1, TINF2, TMEM131L, TMIGD1, TNF, TNFAIP3, TNFRSF13B, TNMD, TREM2, TRIB1, TRIM32, TYROBP, VASH1, VSIG4, VTCN1,
WNT5A, ZBTB7B

GO term: negative regulation of cell population proliferation
Any process that stops, prevents or reduces the rate or extent of cell proliferation.
Identifier: GO:0008285
Synonyms: down regulation of cell proliferation; down-regulation of cell proliferation; downregulation of cell proliferation
Parent terms: is a regulation of cell population proliferation; is a negative regulation of cellular process
Regulates: negatively regulates cell population proliferation
Child terms with annotated genes: negative regulation of skeletal muscle cell proliferation (4); negative regulation of osteoblast proliferation (7); negative regulation of fibroblast proliferation (9); negative regulation of smooth muscle cell proliferation (22); negative regulation of epithelial cell proliferation (58); negative regulation of cardiac muscle cell proliferation (2); negative regulation of cell proliferation involved in contact inhibition (1); negative regulation of glial cell proliferation (3); negative regulation of fat cell proliferation (4); negative regulation of leukocyte proliferation (35); negative regulation of mesenchymal cell proliferation (3); negative regulation of chorionic trophoblast cell proliferation (2); negative regulation of cell proliferation involved in kidney development (2); negative regulation of chondrocyte proliferation (2); negative regulation of cell proliferation involved in heart morphogenesis (1); negative regulation of neural precursor cell proliferation (5); negative regulation of stem cell proliferation (2); negative regulation of myoblast proliferation (1)
